Organism: Schizosaccharomyces pombe
Source: PomBase single-locus phenotype annotations

Genes whose perturbation gives this phenotype (3):
- ace2 (DNA-binding transcription factor Ace2): ace2delta (deletion, microscopy) PMID:16317047
- mid2: mid2delta (deletion, microscopy) PMID:25015293; mid2delta (deletion, microscopy) PMID:12654901
- spt20 (SAGA complex subunit Spt20): spt20delta (deletion, microscopy) PMID:25015293

Phenotype: abnormal septin ring morphology
A physical cellular phenotype observed in the vegetative growth phase of the life cycle in which the size, shape, and structure of the septin ring is abnormal.
Identifier: FYPO:0006399
Synonyms: abnormal medial cortex septin ring morphology; abnormal septin ring morphology during vegetative growth
Parent terms: is a abnormal subcellular component during vegetative growth
